Organism: Homo sapiens
Source: Probes & Drugs

Targets (34):
- AURKA (aurora kinase A): biochemical pActivity 4.4
- AURKB (aurora kinase B): biochemical pActivity 4.4
- AURKC (aurora kinase C): biochemical pActivity 4.64
- CCR2 (C-C motif chemokine receptor 2): antagonist
- CDK16 (cyclin dependent kinase 16): biochemical pActivity 7.92
- CDK17 (cyclin dependent kinase 17): biochemical pActivity 7.16
- CDK18 (cyclin dependent kinase 18): biochemical pActivity 6.96
- CDK19 (cyclin dependent kinase 19): biochemical pActivity 4.4
- CDK2 (cyclin dependent kinase 2): biochemical pActivity 6.82
- CDK3 (cyclin dependent kinase 3): biochemical pActivity 7.1
- CDK5 (cyclin dependent kinase 5): biochemical pActivity 5.17
- CDK7 (cyclin dependent kinase 7): biochemical pActivity 7.39
- CDK8 (cyclin dependent kinase 8): biochemical pActivity 4.4
- CDK9 (cyclin dependent kinase 9): biochemical pActivity 6.39
- CLK1 (CDC like kinase 1): biochemical pActivity 7.8
- CLK2 (CDC like kinase 2): biochemical pActivity 8.0
- CLK3 (CDC like kinase 3): biochemical pActivity 6.51
- CLK4 (CDC like kinase 4): biochemical pActivity 6.96
- DYRK1B (dual specificity tyrosine phosphorylation regulated kinase 1B): biochemical pActivity 7.06
- EIF2AK2 (eukaryotic translation initiation factor 2 alpha kinase 2): biochemical pActivity 4.85
- GSK3A (glycogen synthase kinase 3 alpha): biochemical pActivity 8.82
- GSK3B (glycogen synthase kinase 3 beta): biochemical pActivity 9.75
- MAPK1 (mitogen-activated protein kinase 1): biochemical pActivity 4.4
- MAPK15 (mitogen-activated protein kinase 15): biochemical pActivity 7.5
- MAPK3 (mitogen-activated protein kinase 3): biochemical pActivity 4.4
- MAPK4 (mitogen-activated protein kinase 4): biochemical pActivity 4.4
- MAPK6 (mitogen-activated protein kinase 6): biochemical pActivity 4.4
- MAPK7 (mitogen-activated protein kinase 7): biochemical pActivity 5.25
- PLK1 (polo like kinase 1): biochemical pActivity 4.64
- PLK3 (polo like kinase 3): biochemical pActivity 4.4
- PLK4 (polo like kinase 4): biochemical pActivity 6.5
- PRKCA (protein kinase C alpha): biochemical pActivity 6.4
- STK16 (serine/threonine kinase 16): biochemical pActivity 6.64
- TTK (TTK protein kinase): biochemical pActivity 5.17

Compound: GSK Compound 34
